endoplasmic reticulum-Golgi intermediate compartment membrane
Sus scrofa, Gene Ontology annotations

The lipid bilayer surrounding any of the compartments of the endoplasmic reticulum (ER)-Golgi intermediate compartment system.

Identifier: GO:0033116
Synonyms: ER-Golgi intermediate compartment membrane
Parent terms: is a bounding membrane of organelle; part of endoplasmic reticulum-Golgi intermediate compartment
Aspect: cellular component
Evidence codes: IBA biological aspect of ancestor; IEA electronic annotation; ISS sequence or structural similarity

Genes annotated directly (2):
- WHAMM (WASP homolog associated with actin, golgi membranes and microtubules): is active in, IBA | located in, IEA
- STING1 (stimulator of interferon response cGAMP interactor 1): located in, ISS; IEA | is active in, IEA

Genes annotated directly: located in, IEA (23):
- AZIN2 (antizyme inhibitor 2)
- ERGIC1 (endoplasmic reticulum-golgi intermediate compartment 1)
- ERGIC2 (ERGIC and golgi 2)
- ERGIC3 (ERGIC and golgi 3)
- LAMP5 (lysosomal associated membrane protein family member 5)
- LMAN1 (lectin, mannose binding 1)
- LMAN1L (lectin, mannose binding 1 like)
- MPPE1 (metallophosphoesterase 1)
- NAT8 (N-acetyltransferase 8 (putative))
- PLPP3 (phospholipid phosphatase 3)
- RAB43 (RAB43, member RAS oncogene family)
- SEC22B (SEC22 homolog B, vesicle trafficking protein)
- SPPL3 (signal peptide peptidase like 3)
- STX17 (syntaxin 17)
- STX5 (syntaxin 5)
- SURF4 (surfeit 4)
- TMED1 (transmembrane p24 trafficking protein 1)
- TMED2 (transmembrane p24 trafficking protein 2)
- TMED3 (transmembrane p24 trafficking protein 3)
- TMED5 (transmembrane p24 trafficking protein 5)
- TMED7 (transmembrane p24 trafficking protein 7)
- VMA12 (vacuolar ATPase assembly factor VMA12)
- VMA21 (vacuolar ATPase assembly factor VMA21)
